Organism: Caenorhabditis briggsae
Source: WormBase development annotations

Genes expressed at this stage (2):
- CBG13460 (Protein CBG13460): WBPaper00040859
- CBG02702 (Protein CBG02702): WBPaper00040859

Further genes annotated to more specific terms (4):
CBG05942, CBG11663, Cbr-csr-1, Cbr-hda-1

Life stage: nematode adult
The nematode life-stage that begins when the organism is fully-developed and has reached maturity.
Identifier: WBls:0000104
Synonyms: adult nematode; L5
Parent terms: is a occurrent; is a Nematode life stage
Child terms with annotated genes: adult Ce (4)
